# positive regulation of protein localization to lysosome

Organism: Macaca mulatta
Source: Gene Ontology annotations
Aspect: biological process
Evidence codes: IEA electronic annotation

Any process that activates or increases the frequency, rate or extent of protein localization to lysosome.

Genes annotated directly (2):
- GPR137B (G protein-coupled receptor 137B): involved in, IEA
- MEAK7 (MTOR associated protein, eak-7 homolog): involved in, IEA

Identifier: GO:0150032
Parent terms: is a regulation of protein localization to lysosome; is a positive regulation of protein localization
Regulates: positively regulates protein localization to lysosome
